# prospore membrane spindle pole body attachment site

Organism: Candidozyma auris
Source: Gene Ontology annotations
Aspect: cellular component
Evidence codes: IEA electronic annotation

The region of the prospore membrane to which the spindle pole body (SPB) is anchored; the prospore membrane extends from the SPB attachment site to surround the spore nucleus.

Genes annotated directly (1):
- B9J08_002401: located in, IEA

Identifier: GO:0070057
Synonyms: forespore membrane SPB attachment site; forespore membrane spindle pole body attachment site; prospore membrane SPB attachment site
Parent terms: is a cellular anatomical structure; part of prospore membrane
